# isolated microphthalmia 5

Organism: Homo sapiens
Source: Alliance of Genome Resources disease annotations
Evidence codes: IAGP association of genotype and phenotype

An isolated microphthalmia characterized by autosomal recessive inheritance of posterior microphthalmia, hypermetropia, night blindness, decreased visual acuity, reduced macular reflex, scleral thickening, impared rod and cone responses on ERG, foveoschisis and in some patients retinal pigment epithelium atrophy, arteriolar attenuation, angle-closure glaucoma and optic disc drusen that has material basis in homozygous or compound heterozygous mutation in the MFRP gene on chromosome 11q23.

Associated genes (1):
- MFRP (membrane frizzled-related protein): implicated, IAGP PMID:19753314; IAGP

Identifier: DOID:0060837
Synonyms: MCOP5; microphthalmia-retinitis pigmentosa-foveoschisis-optic disc drusen syndrome; posterior microphthalmia with retinitis pigmentosa, foveoschisis and optic disc drusen
Parent terms: is a autosomal recessive disease; is a isolated microphthalmia; is a retinitis pigmentosa; is a optic disk drusen
